ZFP3 (ZFP3 zinc finger protein)
Homo sapiens, ChEA3 tissue library, osteoblast

Content: genes co-expressed with the factor in samples of this tissue

Co-expressed genes (300):
ZNF662, OGA, ZFP28, RALGAPB, RIMKLB, NEO1, PTPN21, SIPA1L1, ANXA9, ZNF615, PCDHGA2, ZC3H12B, PLEKHG4, ZNF671, OR2C3, CLCC1, ZNF135, SPIN3, MR1, KIF3A, ACOX2, EXOC6B, SAMD9L, KIAA0232, PCDHGA7,
ZNF10, ZKSCAN8, PIGZ, IGLV5-52, SOS1, HEG1, SLC23A2, ZNF449, LATS1, HIVEP1, NAALADL2, MFAP5, PREPL, DAG1, BMPR2, SGMS2, TAB3, SLC9A6, FBXL17, HCG9P5, ZNF224, MYO6, SLC9A5, ZDHHC17, SEL1L,
HYCC2, ANKRD6, RP11-295P9.13, FAM8A1, GOLGA6L5P, ZNF441, FKTN, BTN2A3P, ZNF329, DOP1A, RNF103, CROT, FAM13B, PEAK1, MYSM1, AHCYL2, KIAA1671, USP25, OVGP1, FAM20B, ZNF189, ADD3, YTHDC2, ZNF45, DSTNP1,
CALHM5, FNBP4, LRSAM1, ATP11B, NAPEPLD, CTD-2623N2.3, RP11-611L7.2, RAB3GAP1, TEAD1, FBXO11, TJP1, ZNF300, OTUD4, MIA3, ZMAT3, SCAF11, PIGK, SESTD1, SOS2, ZNF354C, SLC30A4, AF011889.5, C21orf140, ITGBL1, ADAMTS10,
SLC4A4, PRKAR1A, TBC1D3P5, HERC2P10, RAPH1, RCAN2, PPIEL, BRD10, RP11-266K4.1, RBP5, NAP1L3, MDGA1, CCPG1, RABGEF1, IDS, MEGF9, SLC35F4, WDR26, KLHDC9, ITFG1, SLC12A1, DSTYK, SEC24B, CEACAM19, AFTPH,
ATRN, SERAC1, PKD2, GAB1, ZNF134, IQSEC1, LANCL1, ZNF655, TMED10, ZNF502, FEZ1, MAN1A2, PTPRM, DCAF5, GON4L, AKAP11, TMEM50B, ACAD11, RNF19A, ARHGEF37, ETFDH, ZNF248, SLC30A1, DIPK1A, MAN2A2,
AC009120.3, GALNT1, MAP9, RNF146, ARMCX4, TSSK4, ZNF664, SAXO4, PAFAH1B1, PON2, DLX6, ZNF577, UBXN4, DCAF8, ZNF621, INPP4A, CPNE3, SYNJ1, BICRAL, ZNF559, RP11-585F1.6, ZNF287, LPGAT1, GABRE, HMGB3P20,
LRRC37BP1, METTL14, VPS13A, LIMA1, ERCC6, GLT8D1, AFAP1, TRAPPC11, CMKLR1, ZNF558, PHKB, HEATR5A, ZBTB11, EMC2, GOLM2, ARID4B, CYP2E1, FBXO3, ZFP62, NEK7, AC005077.14, VPS36, CALD1, PLEKHA8, GPR107,
UBE2FP3, PCDHGB3, SMIM14, PCDHGB1, CD27, STK38, ZMYND11, ZNF154, SLC38A2, FBXW2, FZD7, ZFC3H1, FSTL1, ZNF641, TLR1, MBP, ZNF418, MYLK4, CRYZP1, COL8A2, IFNAR1, ZNF44, RP3-425C14.6, ZNF846, PARVA,
RP1-290F12.3, RBAK, THEM5, MARCHF6, ZNF582, PPM1A, HGSNAT, FCHSD2, FGF14, RP11-219A15.1, EXD2, NF1, BMI1, ZHX1, SLC44A2, LONP2, TBC1D19, SLC39A10, ZFP90, SUN1, TP53INP1, GLS, TIGD7, ZNF454, NAB1,
C6orf89, RP11-141C7.2, FEM1B, ATP6AP2, TMEM47, RAB30, WNK1, TGFBR1, KRT16, PJVK, CCN2, ZKSCAN1, CAMSAP2, GS1-124K5.10, BRAF, PCDHB13, RANBP9, NFAT5, CTTNBP2NL, KLF8, CCNT2, OCLM, ZNF112, FHIP2A, EXOG,
BACE1, ADCY6, CYP1B1, HCFC2, TTBK2, GLIS2, RNPC3, TRAM1, GRAMD2B, POLK, TBCEL, ABHD13, ABI2, GTF2I, RGL4, CCDC146, SPTAN1, TMEM168, ZNF12, UBN2, RAB2B, ZDHHC21, ZNF607, ZNF41, MMAA
